Organism: Homo sapiens
Source: miEAA, miRWalk Pathways mature

microRNAs (59):
hsa-miR-1260b, hsa-miR-222-3p, hsa-miR-183-5p, hsa-miR-191-5p, hsa-miR-10b-5p, hsa-miR-484, hsa-miR-130b-5p, hsa-miR-18a-3p, hsa-miR-320a-3p, hsa-miR-335-5p, hsa-miR-24-3p, hsa-miR-28-5p, hsa-miR-103a-2-5p, hsa-miR-34a-5p, hsa-miR-320b, hsa-miR-125b-5p, hsa-miR-16-5p, hsa-let-7b-5p, hsa-miR-1-3p, hsa-miR-30a-5p, hsa-miR-1301-3p, hsa-miR-423-3p, hsa-let-7a-5p, hsa-miR-93-3p, hsa-miR-1229-3p,
hsa-miR-106a-5p, hsa-miR-7-5p, hsa-miR-760, hsa-miR-193b-3p, hsa-miR-326, hsa-miR-186-5p, hsa-miR-10a-3p, hsa-miR-92b-5p, hsa-miR-15b-5p, hsa-miR-877-3p, hsa-miR-361-5p, hsa-miR-21-5p, hsa-miR-1226-3p, hsa-miR-769-3p, hsa-miR-26b-5p, hsa-miR-324-3p, hsa-miR-124-3p, hsa-miR-339-5p, hsa-let-7a-3p, hsa-miR-92a-3p, hsa-miR-324-5p, hsa-miR-425-3p, hsa-miR-342-3p, hsa-miR-149-5p, hsa-miR-17-5p,
hsa-miR-122-5p, hsa-miR-98-5p, hsa-miR-503-5p, hsa-miR-22-3p, hsa-miR-99a-5p, hsa-miR-27b-3p, hsa-miR-92b-3p, hsa-miR-615-3p, hsa-miR-125a-5p

microRNA set: hsa00020 Citrate cycle TCA cycle
